PD080815
Homo sapiens, Probes & Drugs

Targets (4):
- PIK3CA (phosphatidylinositol-4,5-bisphosphate 3-kinase catalytic subunit alpha): biochemical pActivity 5.73
- CCNT1 (cyclin T1): biochemical pActivity 6.58
- CDK9 (cyclin dependent kinase 9): biochemical pActivity 6.58
- FLT3 (fms related receptor tyrosine kinase 3): biochemical pActivity 9.43
